Relations of Saccharomyces cerevisiae NRG1 in curated interaction databases, through Pathway Commons

NRG1 interacts with CCR4 (BioGRID) [PMID 29158339]; CHD1 (IntAct) [PMID 16554755]; ELF1 (IntAct) [PMID 16554755]; SSA1 (IntAct) [PMID 19536198].